# protein ufmylation

Organism: Rattus norvegicus
Source: Gene Ontology annotations
Aspect: biological process
Evidence codes: IBA biological aspect of ancestor; IEA electronic annotation; ISO sequence orthology; ISS sequence or structural similarity

Covalent attachment of the ubiquitin-like protein UFM1 to another protein.

Genes annotated directly (6):
- Cdk5rap3 (CDK5 regulatory subunit associated protein 3): acts upstream of or within, ISO | involved in, ISS; ISO
- Ddrgk1 (DDRGK domain containing 1): involved in, IEA; ISO
- Uba5 (ubiquitin-like modifier activating enzyme 5): acts upstream of or within, ISO | involved in, ISS; IBA; IEA; ISO
- Ufc1 (ubiquitin-fold modifier conjugating enzyme 1): acts upstream of or within, ISO | involved in, IEA; ISS; ISO
- Ufl1 (Ufm1-specific ligase 1): acts upstream of or within, ISO | involved in, IEA; ISS; ISO
- Ufm1 (ubiquitin-fold modifier 1): involved in, IEA; ISS

Identifier: GO:0071569
Parent terms: is a protein modification by small protein conjugation
Child terms with annotated genes: protein polyufmylation (5)
